# acetyl-CoA carboxylase activity

Organism: Candidozyma auris
Source: Gene Ontology annotations
Aspect: molecular function
Evidence codes: IEA electronic annotation

Catalysis of the reaction: ATP + acetyl-CoA + HCO3- = ADP + phosphate + malonyl-CoA.

Genes annotated directly (1):
- CJI97_001038: enables, IEA

Identifier: GO:0003989
Parent terms: is a CoA carboxylase activity
